positive regulation of smooth muscle cell apoptotic process
Macaca mulatta, Gene Ontology annotations

Any process that activates or increases the frequency, rate, or extent of smooth muscle cell apoptotic process.

Identifier: GO:0034393
Synonyms: positive regulation of SMC apoptosis; up regulation of smooth muscle cell apoptosis; up-regulation of smooth muscle cell apoptosis; upregulation of smooth muscle cell apoptosis
Parent terms: is a positive regulation of muscle cell apoptotic process; is a regulation of smooth muscle cell apoptotic process
Regulates: positively regulates smooth muscle cell apoptotic process
Child terms with annotated genes: positive regulation of vascular associated smooth muscle cell apoptotic process (4)
Aspect: biological process
Evidence codes: IEA electronic annotation

Genes annotated directly (3):
- IL12A (interleukin 12A): involved in, IEA
- IL12B (interleukin 12B): involved in, IEA
- IFNG (interferon gamma): involved in, IEA

Further genes annotated to more specific terms (4):
MFN2, SOD2, PDCD4, E2F3
